medium-chain fatty acyl-CoA oxidase activity
Bos taurus, Gene Ontology annotations

Catalysis of the reaction: a medium-chain 2,3-saturated fatty acyl-CoA + O2 = a medium-chain (2E)-enoyl-CoA + H2O2.

Identifier: GO:0120523
Parent terms: is a acyl-CoA oxidase activity
Aspect: molecular function
Evidence codes: IEA electronic annotation

Genes annotated directly (1):
- ACOX1 (acyl-CoA oxidase 1): enables, IEA
